Organism: Canis lupus familiaris
Source: Gene Ontology annotations
Aspect: molecular function
Evidence codes: IEA electronic annotation

Genes annotated directly: enables, IEA (31):
ABHD10, CHIA, CTBS, ENGASE, GAA, GANAB, GANC, GBA2, GBA3, GBE1, GLA, GLB1, GLB1L, GNE, GUSB, HEXA, HEXB, HEXD, IDUA, KL, KLB, LCT, LCTL, LOC606786, LOC607396,
MGAM, MGAM2, MYORG, NAGA, PGGHG, SI

Further genes annotated to more specific terms (58):
- LOC480492 (lysozyme-like protein 6)
- LOC119881527 (pancreatic alpha-amylase-like)
- OVGP1 (oviductal glycoprotein 1)
- GALC (galactosylceramidase)
- MANEA (mannosidase endo-alpha)
- EDEM2 (ER degradation enhancing alpha-mannosidase like protein 2)
- MANEAL (mannosidase endo-alpha like)
- LYG2 (lysozyme g2)
- MAN2B1 (mannosidase alpha class 2B member 1)
- NEU4 (neuraminidase 4)
- SPACA5 (sperm acrosome associated 5)
- MAN1A1 (mannosidase alpha class 1A member 1)
- GM2A (ganglioside GM2 activator)
- P81709
- NEU2 (neuraminidase 2)
- AGL (amylo-alpha-1, 6-glucosidase, 4-alpha-glucanotransferase)
- SPACA3 (sperm acrosome associated 3)
- MOGS (mannosyl-oligosaccharide glucosidase)
- LOC480667 (endoplasmic reticulum mannosyl-oligosaccharide 1,2-alpha-mannosidase)
- TREH (trehalase)
- CEMIP2 (cell migration inducing hyaluronidase 2)
- A0A8I3N174
- LALBA (lactalbumin alpha)
- CEMIP (cell migration inducing hyaluronidase 1)
- MAN1C1 (mannosidase alpha class 1C member 1)
- MAN2C1 (mannosidase alpha class 2C member 1)
- ADPRS (ADP-ribosylserine hydrolase)
- LYZF2 (lysozyme C, milk isozyme-like)
- HYAL6 (hyaluronidase 6)
- OTOG (otogelin)
- LYZL4 (lysozyme like 4)
- MAN2A2 (mannosidase alpha class 2A member 2)
- MAN1A2 (mannosidase alpha class 1A member 2)
- GBA1 (glucosylceramidase beta 1)
- MANBA (mannosidase beta)
- OTOGL (otogelin like)
- HYAL1 (hyaluronidase 1)
- FUCA1 (alpha-L-fucosidase 1)
- FUCA2 (alpha-L-fucosidase 2)
- LOC487083 (lysozyme-like protein 1)
- LOC119868914 (uncharacterized LOC119868914)
- LOC119873342 (endoplasmic reticulum mannosyl-oligosaccharide 1,2-alpha-mannosidase-like)
- SPAM1 (sperm adhesion molecule 1)
- NEU3 (neuraminidase 3)
- NEU1 (neuraminidase 1)
- P81708
- LYG1 (lysozyme g1)
- LOC119879923 (pancreatic alpha-amylase)
- HPSE (heparanase)
- EDEM3 (ER degradation enhancing alpha-mannosidase like protein 3)
- A0A8I3N1E5
- A0A8I3P6E3
- HYAL4 (hyaluronidase 4)
- EDEM1 (ER degradation enhancing alpha-mannosidase like protein 1)
- OGA (O-GlcNAcase)
- MAN2A1 (mannosidase alpha class 2A member 1)
- NAGLU (N-acetyl-alpha-glucosaminidase)
- A0A8I3PRP0

GO term: hydrolase activity, hydrolyzing O-glycosyl compounds
Catalysis of the hydrolysis of any O-glycosyl bond.
Identifier: GO:0004553
Synonyms: O-glucosyl hydrolase activity
Parent terms: is a hydrolase activity, acting on glycosyl bonds
Child terms with annotated genes: lactase activity (1); lysozyme activity (14); L-iduronidase activity (1); beta-fructofuranosidase activity (1); chitinase activity (3); poly(ADP-ribose) glycohydrolase activity (1); mannosidase activity (17); galactosidase activity (8); glucosidase activity (14); trehalase activity (1); fucosidase activity (2); hexosaminidase activity (13); amylase activity (2); alpha-sialidase activity (4); glycosylceramidase activity (5); heparanase activity (1); mannosyl-glycoprotein endo-beta-N-acetylglucosaminidase activity (1); alpha-L-arabinofuranosidase activity (2); glucuronidase activity (3); xylanase activity (1); [protein]-3-O-(N-acetyl-D-glucosaminyl)-L-serine/L-threonine O-N-acetyl-alpha-D-glucosaminase activity (1); phlorizin hydrolase activity (1)
